Organism: Homo sapiens
Source: MSigDB 2026.2.Hs, GO biological process

Members (14):
MGAT3, ATP13A2, GGA3, USP8, LAPTM5, RNF128, LAPTM4B, LRP2, GBA1, MARCHF2, VPS35, CD81, LRP1, LDLR

Set: GOBP_REGULATION_OF_PROTEIN_CATABOLIC_PROCESS_IN_THE_VACUOLE
regulation of protein catabolic process in the vacuole
Exact source: GO:1904350
